GO term: negative regulation of protein polymerization
Species: Rattus norvegicus
Database: Gene Ontology annotations
Description: Any process that stops, prevents, or reduces the frequency, rate or extent of the process of creating protein polymers.
Identifier: GO:0032272
Synonyms: down regulation of protein polymerization; down-regulation of protein polymerization; downregulation of protein polymerization
Parent terms: is a negative regulation of protein-containing complex assembly; is a regulation of protein polymerization
Regulates: negatively regulates protein polymerization
Child terms with annotated genes: negative regulation of actin filament polymerization (50); negative regulation of microtubule polymerization (20)
Aspect: biological process
Evidence codes: ISO sequence orthology

Genes annotated directly (1):
- Vdac2 (voltage-dependent anion channel 2): involved in, ISO

Further genes annotated to more specific terms (69):
4933400A11Rik, Add1, Add2, Add3, Arfgef1, Arhgef7, Avil, Bbs4, Capg, Capn1, Capza1, Capza2, Capza3, Capzb, Cdh5, Clip3, Cyrib, Dyrk1a, Eml2, Eps8, Fhod3, Fkbp4, Flii, Gsn, Hip1r,
Inpp5j, Kank1, Kank2, Kank3, Kank4, Lmod1, Lmod2, Lmod3, Map2, Mapre1, Mkks, Myadm, Pecam1, Pfn2, Prkcd, Rdx, Scin, Sgk1, Slit2, Snca, Ssh1, Ssh2, Ssh3, Stmn1, Stmn2,
Svil, Tbcd, Tlr2, Tmod1, Tmod2, Tmod3, Tmod4, Tmsb15b2, Tmsb4x, Tpm1, Tubb3, Tubb4a, Tubb4b, Tubb5, Tubb6, Twf1, Twf2, Vil1, Vill
